Organism: Danio rerio
Source: Alliance of Genome Resources disease annotations
Evidence codes: IEA electronic annotation

Associated genes (1):
- lrp5 (low density lipoprotein receptor-related protein 5): implicated via orthology, IEA based on LRP5 (Hsa), Lrp5 (Mmu)

Disease: osteoporosis-pseudoglioma syndrome
A syndrome characterized by congenital or infancy-onset blindness, very low bone mass, decreased trabecular bone volume, severe juvenile-onset osteoporosis and spontaneous fractures, pseudoglioma, microphthalmia that has material basis in homozygous or compound heterozygous mutation in the LRP5 gene on chromosome 11q13.
Identifier: DOID:0060849
Synonyms: ocular form of osteogenesis imperfecta; OPPG; OPS; osteogenesis imperfecta, ocular form; osteoporosis with pseudoglioma; pseudoglioma with bone fragility
Parent terms: is a autosomal recessive disease; is a osteogenesis imperfecta; is a syndrome
